Organism: Mus musculus (genes given as human orthologs)
Source: Harmonizome dataset MPO Gene-Phenotype Associations
Set type: phenotype
Association: gene-phenotype associations from phenotyping studies of knockout mice
Measurement: association by various assays depending on phenotype

Genes (11):
BCL11B, CTNNB1, EDA, EDAR, EDARADD, FAM20A, FAM20C, FGF10, LRP6, NECTIN1, RUNX2

Gene list: small molars
reduced size of the most posterior teeth located on either side of the jaw, and characterized by a large crown and broad chewing surface (Mammalian Phenotype Ontology, MP_0006402)
Link: http://www.informatics.jax.org/searches/Phat.cgi?id=MP:0006402
